Organism: Schizosaccharomyces pombe
Source: Gene Ontology annotations
Aspect: molecular function
Evidence codes: IDA direct assay

Genes annotated directly (4):
- sfc1 (transcription factor TFIIIC subunit Sfc1): contributes to, IDA PMID:16751097
- sfc4 (transcription factor TFIIIC subunit Sfc4): contributes to, IDA PMID:16751097
- sfc3 (transcription factor TFIIIC subunit Sfc3): contributes to, IDA PMID:16751097
- sfc6 (transcription factor TFIIIC subunit Sfc6): contributes to, IDA PMID:16751097

GO term: chromatin insulator sequence binding
Binding to a chromatin insulator sequence, a DNA sequence that prevents enhancer-mediated activation or repression of transcription.
Identifier: GO:0043035
Parent terms: is a chromatin DNA binding
